Organism: Xenopus tropicalis
Source: Gene Ontology annotations
Aspect: biological process
Evidence codes: IEA electronic annotation

Genes annotated directly (1):
- ggact (gamma-glutamylamine cyclotransferase): acts upstream of or within, IEA

Further genes annotated to more specific terms (18):
- chac1 (ChaC glutathione-specific gamma-glutamylcyclotransferase 1)
- dio1 (deiodinase, iodothyronine type 1)
- ggt7 (gamma-glutamyltransferase 7)
- abhd16a (abhydrolase domain containing 16A)
- abhd12 (abhydrolase domain containing 12)
- oplah (5-oxoprolinase, ATP-hydrolysing)
- aldh1l1 (aldehyde dehydrogenase 1 family member L1)
- abhd12b (abhydrolase domain containing 12B)
- bhmt (betaine--homocysteine S-methyltransferase)
- ggt1 (gamma-glutamyltransferase 1)
- pcyox1l (prenylcysteine oxidase 1 like)
- dio3 (deiodinase, iodothyronine, type 3)
- aldh1l2 (aldehyde dehydrogenase 1 family member L2)
- chac2 (ChaC, cation transport regulator homolog 2)
- pcyox1 (prenylcysteine oxidase 1)
- ggt5 (gamma-glutamyltransferase 5)
- aasdhppt (aminoadipate-semialdehyde dehydrogenase-phosphopantetheinyl transferase)
- XB5764007 (provisional ortholog of gamma-glutamyltransferase 1)

GO term: modified amino acid catabolic process
The chemical reactions and pathways resulting in the breakdown of compounds derived from amino acids, organic acids containing one or more amino substituents.
Identifier: GO:0042219
Synonyms: amino acid derivative catabolic process; cellular amino acid derivative breakdown; cellular amino acid derivative catabolic process; cellular amino acid derivative catabolism; cellular amino acid derivative degradation; cellular modified amino acid breakdown
Parent terms: is a modified amino acid metabolic process; is a catabolic process
Child terms with annotated genes: amino-acid betaine catabolic process (1); phosphatidylserine catabolic process (3); glutathione catabolic process (7); folic acid-containing compound catabolic process (3); prenylcysteine catabolic process (2); thyroid hormone catabolic process (2)
